GO term: D-xylose metabolic process
Species: Sus scrofa
Database: Gene Ontology annotations
Description: The chemical reactions and pathways involving D-xylose, a naturally occurring plant polysaccharide.
Identifier: GO:0042732
Synonyms: D-xylose metabolism
Parent terms: is a pentose metabolic process
Aspect: biological process
Evidence codes: IEA electronic annotation

Genes annotated directly (2):
- XYLB (xylulokinase): involved in, IEA
- UXS1 (UDP-glucuronate decarboxylase 1): involved in, IEA
